tRNA (cytidine-N3)-methyltransferase activity
Xenopus laevis, Gene Ontology annotations

Catalysis of the reaction: a cytidine in tRNA + S-adenosyl-L-methionine = an N3-methylcytidine in tRNA + H+ + S-adenosyl-L-homocysteine.

Identifier: GO:0052735
Synonyms: S-adenosyl-L-methionine:tRNA (cytosine-3-)-methyltransferase activity; S-adenosyl-L-methionine:tRNA cytosine-3-methyltransferase activity; transfer ribonucleate cytosine 3-methyltransferase activity; tRNA (cytidine-3-)-methyltransferase activity; tRNA (cytosine 3)-methyltransferase activity; tRNA (cytosine-3-)-methyltransferase activity
Parent terms: is a tRNA (cytidine) methyltransferase activity
Aspect: molecular function
Evidence codes: IEA electronic annotation

Genes annotated directly (2):
- mettl6.L (methyltransferase 6, tRNA N3-cytidine L homeolog): enables, IEA
- mettl6.S (methyltransferase 6, tRNA N3-cytidine S homeolog): enables, IEA
